Organism: Homo sapiens
Source: miEAA, Published cell specific mature

microRNAs (1):
hsa-miR-3944-3p

microRNA set: Epithelial cell of lung
